Relations of Homo sapiens FUBP1 in curated interaction databases, through Pathway Commons

FUBP1 interacts with AARSD1 (BioGRID) [PMID 22863883]; ACO1 (BioGRID) [PMID 22863883]; ACOT7 (BioGRID) [PMID 35008187]; ACTC1 (BioGRID) [PMID 30890647]; ACTR2 (BioGRID) [PMID 22863883]; ACTR3 (BioGRID) [PMID 22863883]; AGO2 (BioGRID) [PMID 32414810]; AIMP2 (IntAct/BioGRID) [PMID 12819782, 21285945, 21988832]; ANXA11 (IntAct/BioGRID) [PMID 26344197, 32296183]; ANXA2 (BioGRID) [PMID 26344197]; AR (BioGRID) [PMID 35785414]; ARF4 (BioGRID) [PMID 26344197]; ARHGAP24 (BioGRID) [PMID 36168627]; ARHGEF39 (IntAct/BioGRID) [PMID 32203420]; ARMC5 (BioGRID) [PMID 35687106]; ARPC2 (BioGRID) [PMID 22863883]; ARPC4 (BioGRID) [PMID 22863883]; ATF2 (IntAct/BioGRID) [PMID 22304920]; ATP1B1 (BioGRID) [PMID 26344197]; ATRX (BioGRID) [PMID 34780483]; BAG1 (BioGRID) [PMID 22863883]; BAP1 (BioGRID) [PMID 35446349]; BCL6 (BioGRID) [PMID 35008187]; BIRC3 (BioGRID) [PMID 30948266]; BMI1 (IntAct) [PMID 34316702].
FUBP1 interacts with BRCA1 (IntAct/BioGRID) [PMID 29656893]; BRD4 (BioGRID) [PMID 32416067, 35987950]; C8orf82 (BioGRID) [PMID 32877691]; CAPG (BioGRID) [PMID 26344197]; CCNF (BioGRID) [PMID 36114006]; CCNH (BioGRID) [PMID 11239393]; CD81 (BioGRID) [PMID 23463506]; CDK2 (BioGRID) [PMID 21319273]; CDK9 (BioGRID) [PMID 26209609]; CELF1 (IntAct/BioGRID) [PMID 16169070, 29395067]; CEP170P1 (IntAct/BioGRID) [PMID 26496610]; CERS2 (BioGRID) [PMID 22939629]; CFTR (IntAct) [PMID 36012204]; CHD3 (IntAct/BioGRID) [PMID 16169070]; CHORDC1 (BioGRID) [PMID 26344197]; CLU (BIND) [PMID 15502847]; CNGB3 (BIND) [PMID 15502847]; CNN2 (BioGRID) [PMID 22863883]; COPS5 (IntAct/BioGRID) [PMID 21145461]; CRIP1 (BioGRID) [PMID 26344197]; CRK (BioGRID) [PMID 22939629]; CRMP1 (IntAct/BioGRID) [PMID 16169070]; CUL3 (IntAct/BioGRID) [PMID 21145461]; CUL4B (BioGRID) [PMID 28225217]; CUL7 (BioGRID) [PMID 24711643, 31343991].
FUBP1 interacts with DAZ2 (BioGRID) [PMID 33961781]; DAZL (BioGRID) [PMID 29395067]; DDA1 (BioGRID) [PMID 37689310]; DDX19A (BioGRID) [PMID 22863883]; DHX36 (BioGRID) [PMID 22939629]; DHX40 (BioGRID) [PMID 34079125]; DICER1 (IntAct) [PMID 21858095]; DUT (BioGRID) [PMID 26344197]; EBAG9 (BIND) [PMID 15502847]; EED (BioGRID) [PMID 24457600]; ELAVL1 (BioGRID) [PMID 19322201, 29395067, 31553912]; ENPP2 (BIND) [PMID 15502847]; ESR1 (BioGRID) [PMID 20348541]; ESR2 (BioGRID) [PMID 29509190]; EXT1 (BIND) [PMID 15502847]; FGFR1 (BIND) [PMID 15502847]; FN1 (BioGRID) [PMID 19738201]; FOXC1 (BioGRID) [PMID 34551306]; FSCN1 (BioGRID) [PMID 26344197]; FUBP3 (BioGRID) [PMID 26344197, 29395067, 33961781]; GATA1 (IntAct/BioGRID) [PMID 35140242]; GATA3 (IntAct/BioGRID) [PMID 35140242]; GLDC (BioGRID) [PMID 34244482]; GRPEL1 (BioGRID) [PMID 22863883]; GSK3B (BioGRID) [PMID 30711629].
FUBP1 interacts with GTF2E2 (BIND) [PMID 15502847]; GTF2H1 (BioGRID) [PMID 11239393]; H2BC17 (BioGRID) [PMID 22863883]; HDAC2 (BioGRID) [PMID 30737378]; HERPUD1 (BIND) [PMID 15502847]; HEY1 (BIND) [PMID 15502847]; HNF4A (BIND) [PMID 14988562]; HNRNPA1 (BioGRID) [PMID 34079125]; HNRNPA2B1 (BioGRID) [PMID 31553912]; HNRNPL (BioGRID) [PMID 28611215]; HRAS (IntAct/BioGRID) [PMID 34591612]; HSD17B10 (BioGRID) [PMID 35831314]; IGF2BP1 (BioGRID) [PMID 31553912]; IKZF1 (BioGRID) [PMID 35583604]; IKZF3 (BioGRID) [PMID 35583604]; ITGA4 (BioGRID) [PMID 22623428]; ITGA5 (BioGRID) [PMID 22939629]; KAT2A (IntAct) [PMID 21779003]; KIF14 (BioGRID) [PMID 31586073]; KIF20A (BioGRID) [PMID 31586073]; KIR2DS5 (BioGRID) [PMID 33961781]; KYNU (BioGRID) [PMID 26344197]; LAP3 (BioGRID) [PMID 26344197]; LGALS1 (BioGRID) [PMID 22863883]; LRRK2 (IntAct/BioGRID) [PMID 31046837].
FUBP1 interacts with MAEL (BioGRID) [PMID 24189637]; MAPK1IP1L (IntAct/BioGRID) [PMID 32296183]; MAPT (IntAct) [PMID 35063084]; MATR3 (BioGRID) [PMID 31553912]; MCM2 (BioGRID) [PMID 25963833]; MDC1 (IntAct/BioGRID) [PMID 29656893]; MDM2 (BioGRID) [PMID 24798327]; METTL3 (BioGRID) [PMID 31553912]; MIX23 (BioGRID) [PMID 26344197]; MKI67 (IntAct/BioGRID) [PMID 26949251]; MRPL2 (BioGRID) [PMID 22939629]; MRPL32 (BioGRID) [PMID 22939629]; MRPL38 (BioGRID) [PMID 22939629]; MRPL41 (BioGRID) [PMID 22939629]; MRPL42 (BioGRID) [PMID 22939629]; MRPL46 (BioGRID) [PMID 22939629]; MT2A (BioGRID) [PMID 35831314]; MTUS1 (BIND) [PMID 15502847]; MYC (BIND/BioGRID) [PMID 15502847, 29467282, 35013218, 36424410]; MYCN (BioGRID) [PMID 35013218]; MYOC (BioGRID) [PMID 16289162]; NAF1 (IntAct) [PMID 32296183]; NDUFS4 (BioGRID) [PMID 26344197]; NIF3L1 (BioGRID) [PMID 22863883]; NME1 (BioGRID) [PMID 26344197].
FUBP1 interacts with NR2C2 (BioGRID) [PMID 30463901]; NSUN2 (BioGRID) [PMID 22863883]; NTRK1 (BioGRID) [PMID 25921289]; NUP35 (BioGRID) [PMID 32344865]; OBI1 (IntAct) [PMID 31413325]; OBSL1 (BioGRID) [PMID 24711643]; OPTN (BioGRID) [PMID 33545068]; OTUB1 (IntAct) [PMID 26752685]; PARP1 (BioGRID) [PMID 35013556]; PBK (BIND) [PMID 15502847]; PCBP1 (BioGRID) [PMID 22939629, 26344197]; PCBP2 (BioGRID) [PMID 26344197]; PCDH7 (BioGRID) [PMID 36762613]; PDCD6 (BioGRID) [PMID 22939629]; PDHA1 (IntAct/BioGRID) [PMID 29128334]; PDZD8 (BioGRID) [PMID 35271311]; PENK (BIND) [PMID 15502847]; PGM1 (BioGRID) [PMID 22939629]; PIN1 (BioGRID) [PMID 35831314]; PINK1 (BioGRID) [PMID 31300519]; PIR (BioGRID) [PMID 26344197]; PKM (BioGRID) [PMID 22939629]; PLD3 (BioGRID) [PMID 22863883]; PLEKHG6 (IntAct/BioGRID) [PMID 32203420]; PML (BioGRID) [PMID 34795231].
FUBP1 interacts with POC5 (IntAct) [PMID 30845169]; PPIC (BioGRID) [PMID 26344197]; PPP5C (BioGRID) [PMID 22863883]; PRDX2 (BioGRID) [PMID 26344197]; PRDX5 (BioGRID) [PMID 26344197]; PRKN (BioGRID) [PMID 16672220, 35987950]; PRMT1 (BioGRID) [PMID 34728620]; PRNP (BioGRID) [PMID 29791485]; PRPF40B (IntAct/BioGRID) [PMID 32296183]; PRR13 (IntAct/BioGRID) [PMID 32296183]; PSCA (BIND) [PMID 15502847]; PTGES3L-AARSD1 (BioGRID) [PMID 22863883]; PUF60 (IntAct/DIP/BioGRID) [PMID 20711187, 29997244, 32296183]; PVT1 (BIND) [PMID 15502847]; RAB1A (BioGRID) [PMID 26344197]; RAB32 (IntAct/BioGRID) [PMID 26496610]; RACK1 (BioGRID) [PMID 26344197]; RBM15 (BioGRID) [PMID 31553912]; RBM39 (BioGRID) [PMID 28302793]; RIPK4 (IntAct/BioGRID) [PMID 32707033]; RPA1 (BioGRID) [PMID 22863883]; RPRD1B (BioGRID) [PMID 22863883]; RPS15 (BioGRID) [PMID 22939629]; RRM2B (BIND) [PMID 15502847]; RUNX1 (BioGRID) [PMID 28533407].
FUBP1 interacts with SCARA5 (BIND) [PMID 15502847]; SH3GL1 (BioGRID) [PMID 22863883]; SIN3A (BioGRID) [PMID 26344197]; SIRPA (BioGRID) [PMID 19299420]; SMAD3 (IntAct/BioGRID) [PMID 26496610]; SMARCA2 (BioGRID) [PMID 26344197]; SMARCC1 (BioGRID) [PMID 26344197]; SMARCC2 (BioGRID) [PMID 26344197]; SMN1 (IntAct/BioGRID) [PMID 10734235, 19928837]; SMN2 (IntAct/BioGRID) [PMID 10734235, 19928837]; SMURF2 (BioGRID) [PMID 27197155]; SNCG (IntAct/BioGRID) [PMID 17353931]; SNRNP40 (BioGRID) [PMID 37689310]; SNRPA (IntAct/BioGRID) [PMID 32296183]; SNRPB (IntAct/BioGRID) [PMID 32296183]; SNRPC (IntAct/BioGRID) [PMID 32296183]; SNW1 (IntAct/BioGRID) [PMID 20467437]; SOD1 (IntAct/BioGRID) [PMID 29128334]; SP7 (IntAct/BioGRID) [PMID 35140242]; SPR (BioGRID) [PMID 26344197]; SRRM1 (BioGRID) [PMID 16159877]; SRSF3 (BioGRID) [PMID 22939629]; STAR (BIND) [PMID 15502847]; TIAL1 (IntAct/BioGRID) [PMID 32296183]; TIPARP (BioGRID) [PMID 35439318].
FUBP1 interacts with TLE1 (IntAct/BioGRID) [PMID 16169070]; TNFRSF10B (BIND) [PMID 15502847]; TNIP2 (BioGRID) [PMID 27609421]; TOMM40 (BioGRID) [PMID 26344197]; TP53 (BioGRID) [PMID 31570706]; TP53BP1 (IntAct/BioGRID) [PMID 29656893]; TP53INP1 (BIND) [PMID 15502847]; TRIM25 (BioGRID) [PMID 29117863]; TRIM31 (BioGRID) [PMID 34650049]; TRIM33 (BioGRID) [PMID 36261009]; TRIM55 (BIND) [PMID 15502847]; TRIM67 (BioGRID) [PMID 36215168]; U2AF2 (IntAct/BioGRID) [PMID 26641092, 32296183]; USP22 (IntAct/BioGRID) [PMID 21779003]; VCAM1 (IntAct/BioGRID) [PMID 19738201, 22623428]; VIM (IntAct/BioGRID) [PMID 16169070]; VIRMA (BioGRID) [PMID 29507755, 31553912]; VPS37C (IntAct/BioGRID) [PMID 32296183]; WDR77 (BioGRID) [PMID 28977470]; XIAP (BioGRID) [PMID 30778852]; XRCC6 (BioGRID) [PMID 30585729]; YAP1 (BioGRID) [PMID 25796446]; ZFAT (BIND) [PMID 15502847]; ZRANB1 (BioGRID) [PMID 35944360].